Organism: Homo sapiens
Source: ChEA3 tissue library, other lower GI
Content: genes co-expressed with the factor in samples of this tissue

Co-expressed genes (300):
ZFTRAF1, CIRBP, SRRT, PTOV1, FKBP8, UBTF, PRKCSH, BTBD2, PPP2R1A, CXXC1, CAPN1, RHOT2, RAB11B, GIGYF1, GNB2, INTS11, SF3B2, CDC37, OBSL1, CENPT, VARS2, INO80E, FASTK, SF1, TRIM28,
EIF3C, PTBP1, TMEM259, CTDSP1, RANBP3, MXD4, GRIPAP1, PABPN1, CD151, CDK10, PGAP3, RPL12, CSNK1E, SUPT5H, TLE5, SGSM3, RNF40, BAG6, UBXN6, NDUFV1, BOP1, CLASRP, SLC2A4RG, MAN1B1, PCED1A,
EVL, SCAF1, CYBC1, LONP1, TPI1, SMARCC2, HNRNPAB, MED16, LGALS3BP, CD81, IRF3, USF2, SAFB2, CTB-50L17.10, ARHGDIA, RPS3, H1-0, FLOT1, AUP1, PRMT2, ATP13A1, EMC10, SLC35A4, CST3, SPPL2B,
GTPBP6, FZR1, NPEPL1, KAT2A, CDK16, PPIB, PPP6R2, ARFGAP1, ARHGAP33, PFKL, STK25, SLC38A10, CORO1B, SYMPK, UPF1, HNRNPUL1, MYBBP1A, CD2BP2, SLC12A9, DDX54, DCTN1, ZMIZ2, TUFM, RANGAP1, TBCD,
PACS2, MEN1, HDAC1, TAF1C, MCM7, FAM193B, RALY, HMG20B, RPL3, RBCK1, TRMT2A, SPATA20, HDAC10, RGL2, PRMT1, U2AF2, SMPD4, ASCC2, SART1, DUS1L, CYTH2, PSMC5, ILF3, NADK, OGFR,
ARF1, ZC3H18, AAMP, DDX39A, ANAPC2, PARP10, MBD3, BSG, VARS1, GDI1, TAF6, ATG4B, PSMD3, RBM10, TUBGCP6, NUP62, RPL18A, GUK1, WDR5, SSBP4, GIT1, FAAP100, TRMT1, EHMT2, TMEM129,
SH2B1, AHSA1, EIF3B, SNRNP70, EIF2B5, ABTB1, WDR45B, NAT9, RPL7A, MYO1C, PTMS, BICRA, RABL6, ACAP3, PLEKHG3, RAB40C, RPS11, KRI1, PIGQ, HSF1, CSNK1D, TYK2, PLEKHG5, TSC2, BRAT1,
NELFB, AGAP3, XRCC3, ZNF76, KMT2B, LZTR1, DDX56, TCF25, REXO1, HDAC6, DMWD, SH3GLB2, PRPF6, RNH1, LTBP4, MRFAP1, PNPLA7, CCDC22, SLC44A2, PPM1G, GPS1, PKN1, TBC1D10B, ACTR1B, GOLGA2,
ZBTB48, CCDC9, QTRT1, RER1, UBA1, RPL29, STRN4, MED24, MAEA, SLC75A1, TAGLN2, GGA1, LMF2, RPL11, PTPA, LAS1L, POLDIP3, ARF5, MIIP, RPL14, TBC1D9B, ALDH4A1, CENPB, BCS1L, EEF1D,
EML3, PUF60, NUDCD3, WDR13, MAF1, SELENOO, MAPK8IP3, CEP164, PSMD13, SDR39U1, UCKL1, SLC25A6, COL18A1, ABHD17A, POLD2, EIF1, DHX30, CHMP1A, GSK3A, DCAF15, SLC39A1, FBRS, WDR90, SCAMP4, GNAI2,
KLHDC3, CSK, SAP30BP, RPL27A, NACA, PLXNB1, ARAF, EIF3G, RXRB, COASY, FHOD1, APEX1, RPL10A, ELAC2, CRTC1, MAP3K6, UBB, NCAPH2, CD99, RNPS1, SMARCB1, VWA1, NSMF, SNX17, TRIP10,
GSTK1, ATP6AP1, MBD6, TESK1, SGTA, OAZ1, MAP2K2, PRCC, USP5, SNAPC4, BRD2, ERGIC3, AP2A1, ZNF512B, USP36, STIP1, NOP53, TPRA1, MARCKSL1, PITPNM1, CLK2, PPP5C, WDR6, PELP1, PSMD2

Transcription factor: SAFB (scaffold attachment factor B)
